# hexose transmembrane transport

Organism: Xenopus tropicalis
Source: Gene Ontology annotations
Aspect: biological process
Evidence codes: IEA electronic annotation

The process in which hexose is transported across a membrane. Hexoses are aldoses with a chain of six carbon atoms in the molecule.

Genes annotated directly (1):
- slc2a12 (solute carrier family 2 (facilitated glucose transporter), member 12): acts upstream of or within, IEA

Further genes annotated to more specific terms (19):
slc2a2, slc45a1, slc2a7, slc5a1, trarg1, LOC116406445, slc5a2, slc2a8, slc2a10, slc2a11l2, slc2a11.3, slc2a4, slc2a3, slc2a11, slc2a1, slc2a5, slc2a9l, slc2a9, slc2a11.2

Identifier: GO:0008645
Parent terms: is a monosaccharide transmembrane transport
Child terms with annotated genes: fructose transmembrane transport (5); hexose import across plasma membrane (16); D-glucose transmembrane transport (19)
